Organism: Mus musculus
Source: miEAA, miRWalk GO mature

microRNAs (8):
- mmu-miR-223-3p
- mmu-miR-298-5p
- mmu-miR-362-5p
- mmu-mir-483
- mmu-miR-15a-5p
- mmu-miR-125b-5p
- mmu-miR-122-5p
- mmu-miR-351-5p

microRNA set: GO0043122 regulation of i kappab kinase nf kappab cascade
